HMGN2 (high mobility group nucleosomal binding domain 2)
Homo sapiens, RegNetwork

Targets (7):
EP300, HMGN1, HMGN2, KAT2B, PRKACA, PRKCA, RPS6KA3
